# positive regulation of intrinsic apoptotic signaling pathway in response to DNA damage

Organism: Homo sapiens
Source: miEAA, miRPathDB GO Biological process mature

microRNAs (4):
- hsa-let-7g-3p
- hsa-miR-135a-5p
- hsa-miR-135b-5p
- hsa-let-7a-2-3p
